# OSBPL2

Organism: Homo sapiens
Source: miEAA, miRTarBase mature

microRNAs (48):
- hsa-miR-7106-5p
- hsa-miR-4514
- hsa-miR-6799-5p
- hsa-miR-24-3p
- hsa-miR-4284
- hsa-miR-3122
- hsa-miR-1273h-5p
- hsa-miR-6788-5p
- hsa-miR-30c-1-3p
- hsa-miR-1304-5p
- hsa-miR-3689c
- hsa-miR-450a-1-3p
- hsa-miR-6864-3p
- hsa-miR-92a-3p
- hsa-miR-3689a-3p
- hsa-miR-940
- hsa-miR-4771
- hsa-miR-6511a-5p
- hsa-miR-6849-3p
- hsa-miR-5693
- hsa-miR-30b-3p
- hsa-miR-769-5p
- hsa-miR-4692
- hsa-miR-3672
- hsa-miR-6765-5p
- hsa-miR-4786-5p
- hsa-miR-30c-2-3p
- hsa-miR-377-5p
- hsa-miR-6785-5p
- hsa-miR-1910-3p
- hsa-miR-887-5p
- hsa-miR-6086
- hsa-miR-7977
- hsa-miR-4728-5p
- hsa-miR-3913-5p
- hsa-miR-6771-5p
- hsa-miR-6893-5p
- hsa-miR-4293
- hsa-miR-6779-5p
- hsa-miR-1827
- hsa-miR-6883-5p
- hsa-miR-6513-5p
- hsa-miR-6780a-5p
- hsa-miR-6746-5p
- hsa-miR-149-3p
- hsa-miR-6808-5p
- hsa-miR-383-3p
- hsa-miR-3689b-3p
